Organism: Homo sapiens
Source: ChEA3, GTEx co-expression library
Content: the 300 genes whose expression follows the factor's most closely across GTEx samples

Co-expressed genes (300):
ANAPC2, HPS4, INTS11, CXXC1, PLA2G4B, CRAMP1, EDC4, BRD1, MAPKBP1, GIGYF1, PRKRIP1, HAUS5, WDR33, MMS19, BRAT1, TSC2, POLE, E4F1, MBTD1, SNRNP70, CROCC, RHOT2, DPH7, ZNF133, ZNF692,
PLEKHG5, PIDD1, LEMD2, CLASRP, DCST2, ATG4B, SFI1, CHTF18, C1orf35, ZNF767P, AKAP8L, TUBGCP6, PABPN1, HINFP, SNAPC4, INPP5E, AFG3L1P, TNFRSF25, GTF3C5, CIC, DGCR8, ERCC3, ZNF662, NISCH, IP6K2,
TOP6BL, CEP164, UBN2, POMT1, CUL9, ULK3, SETD4, TSC1, ZNF335, CATSPER2, LENG8, PLCH2, NELFA, LRRC37B, ATXN2L, DDX51, KLHL17, PRPF39, CDAN1, CPSF1, SF1, NUP85, FBRSL1, PCGF3, FAM193B,
LY6G5B, NCAPH2, FZR1, UPF1, UPRT, SZT2, UNK, LUC7L3, LMBR1L, THOC1, VPS28, CCAR2, ZNF273, RCE1, PAN3, C1orf159, SPPL2B, TELO2, SF3A2, SRRT, LINC02210, CAPN15, DDX56, CCNL2, RHOXF1,
DCAF15, GPC2, KMT5C, SCNN1D, CEP95, MBD1, TYSND1, ACD, NDUFA6-DT, TSSK3, AGAP6, RBM5, STRC, KANSL1, ZNF821, MAU2, KDM2A, ACP7, SPTBN2, TMEM259, PARP6, PLCG1, DMAP1, CEP131, PILRB,
ANKZF1, BRME1, POGZ, SEC31B, FAM153CP, LAS1L, STK11IP, OTUD3, ATG2B, VAMP7, CAPZA2, PAK2, PHRF1, XAB2, WDR90, CCDC154, ATAD3B, LYRM2, JMJD7, GAK, STRIP1, FBXL6, CCN6, MAPK8IP3, HEATR5A,
METTL3, CARMIL3, TSNARE1, QRICH1, INTS6L, NFRKB, NUMA1, TDRD6, CNOT3, ACAP3, CSNK2A2, MORN1, DIDO1, ZNF577, ZNF875, ARL6IP5, INTS1, SETD1A, KAT2A, STRCP1, TRMT2A, PAXBP1, RBM6, CAPN10, SUN1,
DNMT3B, MRPL19, SRRM1, PIAS4, METTL17, TARBP2, DPH3, TEKTIP1, CNTROB, SFXN3, NPIPB5, NYNRIN, SLX4, EP400, HECTD4, GOLGA8A, C16orf86, CCDC183, EME2, LTO1, TRIM66, RAB7A, KRI1, MAN1B1, CDC42BPG,
FAAP100, TENT4A, PPP6R2, MATCAP1, TFAP2E, SRSF5, CROCCP2, NEURL4, RETREG3, TSEN54, TRIM28, MC1R, CSNK2B, CIZ1, BRD2, ANXA7, PLPBP, SDHC, UBE2A, ZNF385C, DAB2IP, ZNF653, HDAC6, CFAP298, OPA1,
SS18L1, ZNF789, MICAL3, XIAP, TLE2, BRF1, BRD9, PIP5K1C, TAF4, C2orf92, SNRPB2, DOP1A, ZMYND19, ZNF793, AP5M1, WDR97, TCHP, NSUN5P1, ADCK5, SIN3B, ANKS3, OPRM1, CCDC47, FAM153B, SFPQ,
SETD5, ZSWIM8, HCN3, HR, SMIM30, LINC01514, KIFC2, CROCCP3, SRCAP, DHX30, FAT2, E2F3, DCST1, SRSF11, TXNDC9, RAB40C, COL7A1, CDK5RAP3, NEIL1, RBM33, TAF13, SAFB, TRIM17, DMTF1, TAF1C,
ANAPC13, TUBGCP2, PAXIP1-DT, CLK4, LMNTD2, SCRN3, AP2A2, DXO, TOP3B, MOV10, PHB1, CAPRIN2, RTEL1, BICDL1, DUS3L, CNIH1, TRAM2-AS1, MTPN, MRPS18C, PRKCZ-AS1, USP42, KHDC4, L3MBTL1, DCPH1, BARHL2

Transcription factor: CENPT (centromere protein T)
